abnormality of the parathyroid gland
Homo sapiens, Harmonizome dataset HPO Gene-Disease Associations

An abnormality of the parathyroid gland. (Human Phenotype Ontology, HP_0000828)

Link: http://compbio.charite.de/hpoweb/showterm?id=HP:0000828
Set type: phenotype
Association: gene-phenotype associations by mapping disease genes to disease phenotypes
Measurement: association by data aggregation

Genes (60):
ACTG2, AIRE, AP2S1, ARVCF, ATP7B, CASR, CDC73, CDKN1A, CDKN1B, CDKN2B, CDKN2C, CHD7, COL4A5, COMT, CYP27B1, FAM111A, FLCN, FOXI1, GATA3, GCM2, GNA11, GNAS, GNAS-AS1, GP1BB, HBB,
HIRA, IDH1, IDH2, IRX5, KCNJ10, LIG4, MEN1, MT-CO1, MT-CO2, MT-CO3, MT-ND1, MT-ND4, MT-ND5, MT-ND6, MT-TF, MT-TH, MT-TL1, MT-TQ, MT-TS1, MT-TS2, MT-TW, NF1, NSUN2, OCRL, PTEN,
PTH, PTH1R, RET, SEMA3E, SLC26A4, STX16, TBCE, TBX1, UFD1, VDR
